Disease: hereditary spastic paraplegia 75
Species: Homo sapiens
Database: GenCC gene-disease validity submissions
Identifier: MONDO:0014729

Genes (1):
- MAG (myelin associated glycoprotein): strong (autosomal recessive, Labcorp Genetics (formerly Invitae)) PMID:114294 PMID:24482476; supportive (autosomal recessive, Orphanet) PMID:26179919
